Gene list: RNA polymerase I core promoter sequence-specific DNA binding
Species: Homo sapiens
Database: Harmonizome dataset GO Molecular Function Annotations 2025
Link: http://amigo.geneontology.org/amigo/term/GO:0001164
Set type: molecular function
Association: gene-molecular function associations from curated gene annotations
Measurement: association by literature curation

Genes (9):
BAZ2A, RRN3, SMARCA4, SMARCB1, TAF1B, TAF1C, TBP, UBTF, UBTFL1
